CAMP
Homo sapiens, Harmonizome dataset Pathway Commons Protein-Protein Interactions

cathelicidin antimicrobial peptide. This gene encodes a member of an antimicrobial peptide family, characterized by a highly conserved N-terminal signal peptide containing a cathelin domain and a structurally variable cationic antimicrobial peptide, which is produced by extracellular proteolysis from the C-terminus. In addition to its antibacterial, antifungal, and antiviral activities, the encoded protein functions in cell chemotaxis, immune mediator induction, and inflammatory response regulation. [provided by RefSeq, Sep 2014] (NCBI Entrez Gene Database, 820)

Link: http://www.ncbi.nlm.nih.gov/gene/820
Set type: interacting protein
Association: protein-protein associations from low-throughput or high-throughput protein-protein interaction data
Measurement: association by data aggregation

Genes (7):
CTSG ELANE FPR2 IGF1R LBP MAPK8 PRTN3
